Organism: Homo sapiens
Source: miEAA, NPInter mature

microRNAs (33):
hsa-miR-338-3p, hsa-miR-192-3p, hsa-miR-24-1-5p, hsa-miR-337-3p, hsa-miR-195-3p, hsa-miR-30c-1-3p, hsa-miR-24-2-5p, hsa-miR-4286, hsa-miR-7-2-3p, hsa-miR-300, hsa-miR-30a-3p, hsa-miR-1237-3p, hsa-miR-345-5p, hsa-miR-98-5p, hsa-miR-412-3p, hsa-miR-1224-3p, hsa-miR-646, hsa-miR-505-3p, hsa-miR-215-5p, hsa-miR-16-2-3p, hsa-miR-381-3p, hsa-miR-593-3p, hsa-miR-188-3p, hsa-miR-30d-3p, hsa-miR-4273,
hsa-miR-3065-3p, hsa-miR-767-3p, hsa-miR-299-3p, hsa-miR-30b-3p, hsa-miR-7-1-3p, hsa-miR-629-3p, hsa-miR-30e-3p, hsa-miR-197-3p

microRNA set: ATP8A2
